# immunodeficiency 18

Organism: Homo sapiens
Source: Alliance of Genome Resources disease annotations
Evidence codes: IAGP association of genotype and phenotype

A primary immunodeficiency disease characterized by onset in infancy or early childhood of recurrent infections with variable severity that has material basis in homozygous or compound heterozygous mutation in the CD3E gene on chromosome 11q23.3.

Associated genes (1):
- CD3E (CD3 epsilon subunit of T-cell receptor complex): implicated, IAGP

Identifier: DOID:0111971
Synonyms: CD3-epsilon deficiency; IMD18; immunodeficiency due to defect in CD3-Epsilon
Parent terms: is a autosomal recessive disease; is a primary immunodeficiency disease
